Compound: PD242353
Species: Homo sapiens
Database: Probes & Drugs

Targets (4):
- PDK1 (pyruvate dehydrogenase kinase 1): biochemical pActivity 4.13
- PDK2 (pyruvate dehydrogenase kinase 2): biochemical pActivity 4.13
- PDK3 (pyruvate dehydrogenase kinase 3): biochemical pActivity 4.13
- PDK4 (pyruvate dehydrogenase kinase 4): biochemical pActivity 4.13
